DYNC2I2 (Homo sapiens): relations recorded in curated interaction databases

DYNC2I2 interacts with CCNJL (BioGRID) [PMID 26186194]; CCT2 (IntAct/BioGRID) [PMID 28514442, 33961781]; CCT3 (IntAct/BioGRID) [PMID 28514442]; CCT4 (IntAct/BioGRID) [PMID 28514442, 33961781]; CCT6A (IntAct/BioGRID) [PMID 28514442, 33961781]; CCT6B (IntAct/BioGRID) [PMID 28514442, 33961781]; CDK13 (BioGRID) [PMID 26186194]; CIAO2A (BioGRID) [PMID 33961781]; CIC (BioGRID) [PMID 29844126]; CLUAP1 (BioGRID) [PMID 29615496]; COIL (IntAct/BioGRID) [PMID 25416956]; CUL4B (BioGRID) [PMID 30945288]; DCAF15 (BioGRID) [PMID 31452512]; DNAI2 (BioGRID) [PMID 33961781]; DOK3 (BioGRID) [PMID 26186194, 33961781]; DUSP4 (BioGRID) [PMID 27432908, 28675297, 33961781]; DYNC1I1 (IntAct/BioGRID) [PMID 28514442, 33961781]; DYNC2H1 (IntAct) [PMID 31451806]; DYNC2I1 (IntAct/BioGRID) [PMID 27173435, 31451806, 33961781]; DYNC2LI1 (IntAct/BioGRID) [PMID 31451806, 35271311]; DYNLL1 (IntAct/BioGRID) [PMID 20360068, 27173435, 31451806, 33961781]; DYNLL2 (IntAct/BioGRID) [PMID 27173435, 33961781]; DYNLRB1 (IntAct/BioGRID) [PMID 27173435, 28718761, 31451806]; DYNLRB2 (IntAct/BioGRID) [PMID 27173435]; DYNLT1 (IntAct/BioGRID) [PMID 26638075, 27173435, 28718761].
DYNC2I2 interacts with DYNLT2B (IntAct/BioGRID) [PMID 27173435, 28514442, 33961781]; DYNLT4 (BioGRID) [PMID 33961781]; FCGR3B (BioGRID) [PMID 26186194]; H3-3A (IntAct/BioGRID) [PMID 27173435]; H3-3B (IntAct/BioGRID) [PMID 27173435]; HNF4A (BIND) [PMID 14988562]; KLK11 (BioGRID) [PMID 26186194]; KSR2 (BioGRID) [PMID 33961781]; MAP2K2 (BioGRID) [PMID 33961781]; MAP3K7 (BioGRID) [PMID 19521662]; MAPK6 (IntAct/BioGRID) [PMID 21900206]; MEOX2 (BioGRID) [PMID 32296183]; NSUN5P1 (BioGRID) [PMID 33961781]; RBM14 (IntAct/BioGRID) [PMID 28514442, 33961781]; SLURP1 (BioGRID) [PMID 33961781]; SNX8 (BioGRID) [PMID 34231239]; SUMF2 (BioGRID) [PMID 26186194]; SUSD4 (BioGRID) [PMID 26186194]; TAB2 (BioGRID) [PMID 19521662]; TAB3 (BioGRID) [PMID 19521662]; TBC1D31 (IntAct/BioGRID) [PMID 28514442, 33961781]; TCP1 (IntAct/BioGRID) [PMID 28514442, 33961781]; TCTE1 (IntAct) [PMID 26638075]; TMEM25 (BioGRID) [PMID 26186194]; TRAF6 (BioGRID) [PMID 19521662].
DYNC2I2 interacts with TRIM25 (BioGRID) [PMID 29117863]; TRIM54 (IntAct/BioGRID) [PMID 25416956]; UBR4 (IntAct/BioGRID) [PMID 28514442]; UXT (BioGRID) [PMID 33961781]; XPO1 (BioGRID) [PMID 26673895].
DYNC2I2 is in a complex with DYNC2H1 (CORUM) [PMID 25205765]; DYNC2I1 (CORUM) [PMID 25205765]; DYNC2LI1 (CORUM) [PMID 25205765]; DYNLL1 (CORUM) [PMID 25205765]; DYNLL2 (CORUM) [PMID 25205765]; DYNLRB1 (CORUM) [PMID 25205765]; DYNLRB2 (CORUM) [PMID 25205765]; DYNLT1 (CORUM) [PMID 25205765]; DYNLT2B (CORUM) [PMID 25205765]; DYNLT3 (CORUM) [PMID 25205765]; NUDCD3 (CORUM) [PMID 25205765].